# monoatomic anion transmembrane transport

Organism: Escherichia coli K-12
Source: Gene Ontology annotations
Aspect: biological process
Evidence codes: IEA electronic annotation

The process in which a monoatomic anion is transported across a membrane. Monatomic anions (also called simple anions) are negatively charged ions consisting of exactly one atom.

Genes annotated directly (3):
- garP (galactarate/D-glucarate transporter GarP): involved in, IEA
- gudP (galactarate/D-glucarate transporter GudP): involved in, IEA
- tisB (membrane-depolarizing toxin TisB): involved in, IEA

Further genes annotated to more specific terms (5):
- yfeO (putative transport protein YfeO)
- crcB (F(-) channel)
- clcA (chloride:H(+) antiporter ClcA)
- yneE (PF01062 family inner membrane protein YneE)
- clcB (putative chloride:H(+) antiporter ClcB)

Identifier: GO:0098656
Synonyms: anion transmembrane transport
Parent terms: is a monoatomic anion transport; is a monoatomic ion transmembrane transport
Child terms with annotated genes: chloride transmembrane transport (4); fluoride transmembrane transport (1)
